TXK
Homo sapiens, miEAA, miRTarBase mature

microRNAs (71):
hsa-miR-4279, hsa-miR-7107-5p, hsa-miR-6878-3p, hsa-miR-6807-5p, hsa-miR-551b-5p, hsa-miR-17-5p, hsa-miR-1224-3p, hsa-miR-4438, hsa-miR-3159, hsa-miR-3135b, hsa-miR-23b-5p, hsa-miR-5089-5p, hsa-miR-186-3p, hsa-miR-5571-5p, hsa-miR-302b-3p, hsa-miR-541-5p, hsa-miR-6813-3p, hsa-miR-150-5p, hsa-miR-1260b, hsa-miR-503-3p, hsa-miR-1976, hsa-miR-4731-5p, hsa-miR-101-5p, hsa-miR-106a-5p, hsa-miR-520h,
hsa-miR-188-3p, hsa-miR-302a-3p, hsa-miR-6504-3p, hsa-miR-498-5p, hsa-miR-3156-3p, hsa-miR-340-5p, hsa-miR-141-5p, hsa-miR-520b-3p, hsa-miR-520e-3p, hsa-miR-302c-3p, hsa-miR-1287-5p, hsa-miR-4722-3p, hsa-miR-302d-3p, hsa-miR-382-3p, hsa-miR-26b-5p, hsa-miR-7151-3p, hsa-miR-1260a, hsa-miR-519d-3p, hsa-miR-6506-5p, hsa-miR-4757-5p, hsa-miR-6778-3p, hsa-miR-520g-3p, hsa-miR-212-5p, hsa-miR-512-3p, hsa-miR-520a-3p,
hsa-miR-6747-3p, hsa-miR-5589-5p, hsa-miR-526b-3p, hsa-miR-20b-5p, hsa-miR-378j, hsa-miR-4740-3p, hsa-miR-1234-3p, hsa-miR-6839-5p, hsa-miR-372-3p, hsa-miR-373-3p, hsa-miR-619-5p, hsa-miR-20a-5p, hsa-miR-302e, hsa-miR-6727-3p, hsa-miR-93-5p, hsa-miR-520d-3p, hsa-miR-6861-5p, hsa-miR-106b-5p, hsa-miR-23a-5p, hsa-miR-6744-3p, hsa-miR-520c-3p
